beta-N-acetylhexosaminidase activity (GO:0004563)
Mus musculus, miEAA, GO Annotations indirect mature

microRNAs (5):
- mmu-miR-124-3p
- mmu-miR-340-5p
- mmu-miR-451a
- mmu-miR-546
- mmu-miR-9-5p
